Organism: Homo sapiens
Source: miEAA, GO Annotations indirect mature

microRNAs (43):
hsa-miR-1229-3p, hsa-miR-1290, hsa-miR-153-3p, hsa-miR-19a-5p, hsa-miR-19b-1-5p, hsa-miR-19b-2-5p, hsa-miR-216b-5p, hsa-miR-3167, hsa-miR-329-5p, hsa-miR-335-5p, hsa-miR-3617-5p, hsa-miR-3680-3p, hsa-miR-412-3p, hsa-miR-4298, hsa-miR-4433b-3p, hsa-miR-4457, hsa-miR-448, hsa-miR-4484, hsa-miR-450b-5p, hsa-miR-4520-3p, hsa-miR-4666a-5p, hsa-miR-4731-3p, hsa-miR-4801, hsa-miR-507, hsa-miR-548an,
hsa-miR-557, hsa-miR-5689, hsa-miR-600, hsa-miR-603, hsa-miR-624-3p, hsa-miR-641, hsa-miR-6511a-3p, hsa-miR-6511b-3p, hsa-miR-6754-3p, hsa-miR-6768-3p, hsa-miR-6784-3p, hsa-miR-6793-3p, hsa-miR-6802-3p, hsa-miR-6862-3p, hsa-miR-765, hsa-miR-8485, hsa-miR-876-5p, hsa-miR-95-5p

microRNA set: A1 adenosine receptor binding (GO:0031686)
